# wing disc dorsal/ventral pattern formation (GO:0048190)

Organism: Drosophila melanogaster
Source: FlyEnrichr library GO Biological Process 2018
Set type: genes annotated to a Gene Ontology biological process

Genes (51):
14-3-3epsilon AnxB9 ap capt cbt CG14073 CG1943 CG4477 CG5890 CG8149 CG8369 CG8405 chm cic Cow dally Delta dlp drpr E(spl)mgamma-HLH fng gammaSnap1 H Hs3st-B lilli
MFS14 Mpcp2 Mrp4 mts N nmd nmo Notum nuf osa Pcif1 peb pnt Psn Rab7 sbb shn skd Slh sno Su(dx) Su(H) Su(Tpl) Sulf1 tara
vg
